Organism: Homo sapiens
Source: Gene Ontology annotations
Aspect: biological process
Evidence codes: IDA direct assay; IEA electronic annotation

Genes annotated directly (4):
- IPMK (inositol polyphosphate multikinase): involved in, IDA PMID:30624931
- PLCB1 (phospholipase C beta 1): involved in, IEA
- ITPKB (inositol-trisphosphate 3-kinase B): involved in, IDA PMID:1654894
- ITPK1 (inositol-tetrakisphosphate 1-kinase): involved in, IEA

Further genes annotated to more specific terms (1):
- SCP2 (sterol carrier protein 2)

GO term: inositol trisphosphate metabolic process
The chemical reactions and pathways involving myo-inositol phosphate, 1,2,3,4,5,6-cyclohexanehexol, with three phosphate groups attached.
Identifier: GO:0032957
Synonyms: inositol trisphosphate metabolism; IP3 metabolic process; IP3 metabolism
Parent terms: is a inositol phosphate metabolic process
Child terms with annotated genes: inositol trisphosphate biosynthetic process (1)
